utilization of carbon source: normal (D-glucose)
Candida albicans SC5314, Candida Genome Database phenotype annotations

Parent terms: is a utilization of carbon source: normal

Genes whose perturbation gives this phenotype (1):
- GAL4 (galactose-responsive transcription factor): null, homozygous diploid, classical genetics PMID:17540568
